BORC complex
Rattus norvegicus, Gene Ontology annotations

A protein complex that is involved in positioning of the lysosome within the cytoplasm and which is composed of BLOC1S1, BLOC1S2, BORCS5, BORCS6, BORCS7, BORCS8, KXD1 and SNAPIN. The BORC complex recruits ARL8 at the cytosolic face of lysosomes and couples them to microtubule plus-end-directed kinesin motors.

Identifier: GO:0099078
Parent terms: is a intracellular protein-containing complex
Aspect: cellular component
Evidence codes: IBA biological aspect of ancestor; IEA electronic annotation; ISO sequence orthology; ISS sequence or structural similarity

Genes annotated directly (8):
- Bloc1s1 (biogenesis of lysosomal organelles complex-1, subunit 1): part of, ISS; ISO
- Borcs8 (BLOC-1 related complex subunit 8): part of, ISO
- Borcs6 (BLOC-1 related complex subunit 6): part of, ISS; IBA; IEA; ISO
- Borcs5 (BLOC-1 related complex subunit 5): part of, IBA; IEA; ISO
- Kxd1 (KxDL motif containing 1): part of, ISS; IBA; ISO
- Snapin (SNAP-associated protein): part of, ISS; ISO
- Borcs7 (BLOC-1 related complex subunit 7): part of, ISO
- Bloc1s2 (biogenesis of lysosomal organelles complex-1, subunit 2): part of, ISS; IBA; ISO
